Cerebroretinal Microangiopathy with Calcifications and Cysts 1
Rattus norvegicus, Rat Genome Database disease ontology annotations

Identifier: DOID:9003371
Synonyms: Cerebroretinal microangiopathy with calcifications and cysts 1; CRMCC1; CTC1-RELATED CONDITION; CTC1-RELATED DISORDERS
Parent terms: is a Cerebroretinal Microangiopathy with Calcifications and Cysts
Evidence codes: ISO sequence orthology

Genes annotated directly (1):
- Ctc1 (CST telomere replication complex component 1): ISO from OMIM; ISO from ClinVar PMID:16199547
